Organism: Homo sapiens
Source: Harmonizome dataset DISEASES Text-mining Gene-Disease Association Evidence Scores
Set type: disease
Association: gene-disease associations from automated text-mining of biomedical literature
Measurement: association by text-mining

Genes (39):
IDH2, IDH1, MFSD1, DOCK4, ERH, SCGB2A2, RAP1A, KRT14, PPP3R1, SYP, PGR, B3GAT1, NCAM1, KRT5, CHGA, RCC1, ESR1, CD44, INHA, ERBB2, ENO2, ACTA1, MUC1, PGRMC1, KRT7,
PKD1P6, LDHA, TP53, KRT18, DPYD, PKD1, KRT8, PRRC2A, PER1, TSC2, MUC2, TNC, PDPN, SLC2A1

Gene set: intraductal papilloma
